PMC8346236-NIHMS1724355-supplement-6.xlsx-HBEC Down genes-Tead peaks-Unnamed 2
Homo sapiens, Enrichr library Rummagene signatures

Study: PMC8346236
Set type: gene sets mined from supplementary tables of open-access papers
Resource: https://rummagene.com/

Labelled down (20):
- LOX (lysyl oxidase)
- GASK1B (golgi associated kinase 1B)
- AGRN (agrin)
- SERPINB2 (serpin family B member 2)
- CERCAM (cerebral endothelial cell adhesion molecule)
- VGLL3 (vestigial like family member 3)
- CCN1 (cellular communication network factor 1)
- ANKUB1 (ankyrin repeat and ubiquitin domain containing 1)
- KIFC3 (kinesin family member C3)
- KRT5 (keratin 5)
- BCAM (basal cell adhesion molecule (Lutheran blood group))
- LOXL2 (lysyl oxidase like 2)
- ITGB4 (integrin subunit beta 4)
- KRT17 (keratin 17)
- LGALS1 (galectin 1)
- MUC2 (mucin 2, oligomeric mucus/gel-forming)
- IL1R1 (interleukin 1 receptor type 1)
- JAG2 (jagged canonical Notch ligand 2)
- CCDC9B (coiled-coil domain containing 9B)
- LTBP1 (latent transforming growth factor beta binding protein 1)
